positive regulation of cholesterol metabolic process
Homo sapiens, Harmonizome dataset GO Biological Process Annotations 2023

Any process that increases the rate, frequency, or extent of cholesterol metabolism, the chemical reactions and pathways involving cholesterol, cholest-5-en-3 beta-ol, the principal sterol of vertebrates and the precursor of many steroids, including bile acids and steroid hormones. (Gene Ontology, GO_0090205)

Link: http://amigo.geneontology.org/amigo/term/GO_0090205
Set type: biological process
Association: gene-biological process associations from curated gene annotations
Measurement: association by literature curation

Genes (11):
SH2D2A, LDLRAP1, APOA1, APOE, PRKAA1, FGF1, CES1, ABCG1, SREBF2, SREBF1, STARD4
